Organism: Homo sapiens
Source: Enrichr library Jensen TISSUES (part 3 of 4)
Set type: genes or proteins expressed in a tissue or cell type
Resource: http://tissues.jensenlab.org/

Genes, continued:
MRPL39, MRPL4, MRPL40, MRPL41, MRPL42, MRPL44, MRPL45, MRPL46, MRPL47, MRPL48, MRPL49, MRPL50, MRPL51, MRPL52, MRPL53, MRPL55, MRPL57, MRPL58, MRPL9, MRPS10, MRPS11, MRPS12, MRPS14, MRPS15, MRPS17,
MRPS18A, MRPS18B, MRPS2, MRPS21, MRPS22, MRPS23, MRPS24, MRPS25, MRPS26, MRPS27, MRPS28, MRPS30, MRPS33, MRPS34, MRPS35, MRPS5, MRPS6, MRPS7, MRPS9, MRS2, MRTFA, MRTFB, MRTO4, MSANTD3-TMEFF1, MSANTD4,
MSH2, MSH3, MSH6, MSI1, MSI2, MSL1, MSL2, MSL3, MSMO1, MSN, MSRA, MSRB2, MSTO1, MT-ND6, MT1A, MT1E, MT2A, MT3, MT4, MTA1, MTA2, MTA3, MTAP, MTARC1, MTCH1,
MTCH2, MTCL1, MTCL3, MTDH, MTERF3, MTERF4, MTF2, MTFMT, MTFP1, MTFR1L, MTG1, MTG2, MTHFD1, MTHFD2, MTHFR, MTHFS, MTIF2, MTIF3, MTMR1, MTMR10, MTMR12, MTMR14, MTMR2, MTMR3, MTMR4,
MTMR6, MTMR7, MTMR9, MTNAP1, MTO1, MTOR, MTPAP, MTPN, MTR, MTREX, MTRF1L, MTRFR, MTRR, MTSS1, MTSS2, MTURN, MTUS1, MTUS2, MTX1, MTX2, MUC19, MUC2, MUC3A, MUL1, MUM1,
MUS81, MUSK, MUSTN1, MUTYH, MVD, MVP, MX1, MXD3, MXD4, MXI1, MXRA7, MXRA8, MYBBP1A, MYBL2, MYBPC1, MYC, MYCBP2, MYCBPAP, MYCL, MYCN, MYD88, MYDGF, MYEF2, MYG1, MYH10,
MYH11, MYH14, MYH7B, MYH9, MYL10, MYL11, MYL12A, MYL12B, MYL6, MYL6B, MYL7, MYL9, MYLK, MYNN, MYO10, MYO15B, MYO18A, MYO18B, MYO19, MYO1B, MYO1C, MYO1D, MYO1E, MYO1F, MYO5A,
MYO6, MYO7B, MYO9A, MYO9B, MYOM2, MYOT, MYOZ1, MYPOP, MYRF, MYRIP, MYSM1, MYT1, MYT1L, MZT2A, MZT2B, N4BP1, N4BP2L1, N4BP2L2, NAA10, NAA16, NAA20, NAA25, NAA38, NAA40, NAA50,
NAA60, NAAA, NAALAD2, NAALADL2, NAB1, NAB2, NABP2, NACA, NACAD, NACC1, NACC2, NADK2, NAE1, NAGK, NAGLU, NAGPA, NAIP, NANOS1, NANP, NANS, NAP1L1, NAP1L2, NAP1L3, NAP1L4, NAP1L5,
NAPA, NAPB, NAPG, NAPRT, NARF, NARS1, NASP, NAT10, NAT14, NAT16, NAT9, NAV1, NAV2, NAV3, NAXD, NAXE, NBAS, NBEA, NBEAL1, NBL1, NBPF3, NBR1, NCALD, NCAM1, NCAM2,
NCAN, NCAPD2, NCAPD3, NCAPG2, NCAPH2, NCBP1, NCBP2, NCDN, NCEH1, NCF2, NCK1, NCK2, NCKAP1, NCKAP5L, NCKIPSD, NCLN, NCOA1, NCOA2, NCOA3, NCOA4, NCOA5, NCOA6, NCOA7, NCOR1, NCOR2,
NCS1, NCSTN, NDE1, NDEL1, NDFIP1, NDFIP2, NDN, NDRG1, NDRG2, NDRG3, NDRG4, NDST1, NDST2, NDST3, NDUFA1, NDUFA10, NDUFA11, NDUFA12, NDUFA13, NDUFA2, NDUFA3, NDUFA5, NDUFA6, NDUFA7, NDUFA8,
NDUFA9, NDUFAB1, NDUFAF3, NDUFAF5, NDUFAF6, NDUFB1, NDUFB10, NDUFB11, NDUFB2, NDUFB3, NDUFB4, NDUFB5, NDUFB6, NDUFB7, NDUFB8, NDUFB9, NDUFC1, NDUFC2, NDUFS1, NDUFS2, NDUFS3, NDUFS4, NDUFS5, NDUFS6, NDUFS7,
NDUFS8, NDUFV1, NDUFV2, NDUFV3, NEBL, NECAB1, NECAB2, NECAB3, NECAP1, NECAP2, NECTIN1, NECTIN2, NECTIN3, NEDD1, NEDD4L, NEDD8, NEFH, NEFM, NEGR1, NEIL1, NEK1, NEK3, NEK4, NEK6, NEK7,
NEK9, NELFCD, NELFE, NELL1, NELL2, NEMF, NENF, NEO1, NES, NET1, NETO1, NETO2, NEU3, NEURL1, NEUROD2, NEUROD6, NEUROG1, NEXMIF, NF1, NF2, NFAM1, NFASC, NFAT5, NFATC1, NFATC3,
NFATC4, NFE2L1, NFE2L2, NFE2L3, NFIA, NFIB, NFIC, NFIX, NFKB1, NFKBIA, NFKBIB, NFRKB, NFU1, NFX1, NFXL1, NFYA, NFYB, NFYC, NGDN, NGEF, NGLY1, NGRN, NHERF1, NHERF2, NHLRC2,
NHP2, NHSL1, NHSL3, NIBAN2, NIBAN3, NICN1, NIF3L1, NIFK, NIN, NINJ2, NINL, NIPA1, NIPA2, NIPAL1, NIPAL2, NIPAL3, NIPBL, NIPSNAP1, NIPSNAP2, NISCH, NIT1, NIT2, NKAP, NKAPD1, NKD1,
NKG7, NKIRAS1, NKIRAS2, NKTR, NKX2-2, NKX2-4, NKX6-1, NKX6-2, NKX6-3, NLGN1, NLGN2, NLGN3, NLGN4X, NLGN4Y, NLK, NLN, NLRP1, NLRX1, NMB, NMBR, NMD3, NME1, NME1-NME2, NME3, NME4,
NME5, NME7, NMNAT2, NMRAL1, NMT1, NMT2, NNAT, NNT, NOA1, NOAZFP, NOB1, NOL10, NOL11, NOL12, NOL3, NOL4, NOL4L, NOL6, NOL7, NOL8, NOL9, NOLC1, NOM1, NOMO1, NONO,
NOP10, NOP14, NOP2, NOP53, NOP56, NOPCHAP1, NOS1, NOS1AP, NOSIP, NOTCH1, NOTCH2, NOTCH2NLA, NOTCH3, NOTCH4, NOVA1, NOVA2, NOXO1, NPAS2, NPAS3, NPAS4, NPAT, NPC1, NPC2, NPDC1, NPEPL1,
NPEPPS, NPHP3, NPIPA1, NPLOC4, NPM1, NPM2, NPM3, NPPA, NPPB, NPPC, NPR1, NPR2, NPRL2, NPRL3, NPTN, NPTX1, NPTX2, NPTXR, NPY, NPY1R, NQO2, NR1D1, NR1D2, NR1H2, NR1I2,
NR1I3, NR2C1, NR2C2, NR2C2AP, NR2E1, NR2F1, NR2F2, NR2F6, NR3C1, NR3C2, NR4A1, NR4A2, NRAS, NRBF2, NRBP1, NRBP2, NRCAM, NRDC, NREP, NRG3, NRG4, NRGN, NRIP1, NRIP2, NRIP3,
NRK, NRN1, NRSN1, NRSN2, NRXN1, NRXN2, NRXN3, NSA2, NSD2, NSD3, NSF, NSFL1C, NSG1, NSG2, NSMAF, NSMCE1, NSMCE3, NSMCE4A, NSMF, NSRP1, NSUN2, NSUN4, NSUN5, NSUN6, NT5C,
NT5C1A, NT5C1B, NT5C2, NT5C3B, NT5DC2, NT5DC3, NT5E, NTF4, NTHL1, NTMT1, NTN3, NTNG1, NTRK2, NTRK3, NTSR2, NUAK1, NUBP1, NUBP2, NUBPL, NUCB1, NUCB2, NUCKS1, NUCLEOLIN, NUDC, NUDCD1,
NUDCD2, NUDCD3, NUDT1, NUDT11, NUDT12, NUDT14, NUDT15, NUDT18, NUDT21, NUDT3, NUDT4, NUDT5, NUDT6, NUDT9, NUF2, NUFIP1, NUFIP2, NUMA1, NUMB, NUMBL, NUP133, NUP153, NUP155, NUP188, NUP205,
NUP210, NUP210L, NUP214, NUP42, NUP43, NUP50, NUP54, NUP58, NUP62, NUP88, NUP93, NUP98, NUS1, NUTF2, NUTM2A, NUTM2F, NVL, NWD2, NXF1, NXPE1, NXPE3, NXPH1, NXPH2, NXPH3, NYAP1,
NYAP2, OARD1, OAS1, OAS3, OAT, OAZ1, OAZ2, OBI1, OBSCN-AS1, OBSL1, OCA2, OCEL1, OCIAD1, OCRL, OCSTAMP, ODC1, ODF2, ODF2L, ODR4, OFD1, OGA, OGDH, OGDHL, OGFOD1, OGFR,
OGFRL1, OGG1, OGT, OLA1, OLFM1, OLFM2, OLFM3, OLIG1, OLIG2, OLR1, OMA1, OMG, OPA1, OPA3, OPALIN, OPCML, OPHN1, OPN3, OPRD1, OPRL1, OPTN, OR10G3, OR10G7, OR13J1, OR1K1,
OR2L13, OR2L2, OR51T1, OR52K1, OR56B4, OR5AU1, OR5T3, OR6Y1, ORAI3, ORC2, ORC3, ORC4, ORC5, ORC6, ORMDL1, ORMDL2, ORMDL3, OS9, OSBP, OSBP2, OSBPL11, OSBPL1A, OSBPL2, OSBPL3, OSBPL5,
OSBPL6, OSBPL7, OSBPL8, OSBPL9, OSCP1, OSGIN2, OSR1, OSTC, OSTF1, OSTM1, OTOS, OTUB1, OTUD3, OTUD4, OTUD5, OTUD6B, OTUD7A, OTUD7B, OVOL1, OVOL3, OXA1L, OXCT1, OXNAD1, OXR1, OXT,
P2RX5, P2RX6, P2RX7, P2RY1, P2RY12, P2RY14, P2RY6, P4HA2, P4HB, P4HTM, PA2G4, PAAF1, PABIR2, PABIR3, PABPC1, PABPC1L, PABPC1L2A, PABPC4, PABPN1, PACC1, PACRGL, PACS1, PACS2, PACSIN1, PACSIN2,
PACSIN3, PADI1, PADI2, PAF1, PAFAH1B1, PAFAH1B2, PAFAH1B3, PAGE1, PAGE3, PAGR1, PAICS, PAIP1, PAIP2, PAIP2B, PAK1, PAK1IP1, PAK2, PAK3, PAK4, PAK5, PAK6, PALB2, PALLD, PALM, PALM2AKAP2,
PALS1, PALS2, PAM, PAM16, PAN2, PAN3, PANK2, PANK3, PANK4, PANX1, PANX2, PAPOLB, PAPOLG, PAPSS1, PAQR3, PAQR4, PAQR6, PAQR7, PAQR8, PARD6A, PARD6B, PARK7, PARL, PARM1, PARN,
PARP1, PARP10, PARP11, PARP2, PARP4, PARP6, PARP8, PARVA, PATJ, PATL1, PATZ1, PAX6, PAXBP1, PAXIP1, PAXX, PBRM1, PBX1, PBX2, PBXIP1, PCBD1, PCBP1, PCBP2, PCBP4, PCCA, PCCB,
PCDH1, PCDH10, PCDH11X, PCDH11Y, PCDH12, PCDH17, PCDH19, PCDH20, PCDH7, PCDH8, PCDH9, PCDHAC2, PCDHB10, PCDHB12, PCDHB13, PCDHB14, PCDHB15, PCDHB16, PCDHB3, PCDHB4, PCDHB6, PCDHB7, PCDHGC4, PCED1A, PCF11,
PCGF2, PCGF5, PCID2, PCIF1, PCLO, PCM1, PCMT1, PCMTD1, PCMTD2, PCNA, PCNP, PCNT, PCNX1, PCNX4, PCP4, PCSK1, PCSK1N, PCSK2, PCSK6, PCSK7, PCYOX1, PCYOX1L, PCYT1A, PCYT1B, PDAP1,
PDC, PDCD10, PDCD11, PDCD2, PDCD2L, PDCD4, PDCD5, PDCD6, PDCD6IP, PDCD7, PDCL, PDCL2, PDCL3, PDE12, PDE1A, PDE1B, PDE1C, PDE2A, PDE4A, PDE4B, PDE4D, PDE5A, PDE6A, PDE6B, PDE6D,
PDE7A, PDE7B, PDE8A, PDE8B, PDGFB, PDGFC, PDGFRA, PDGFRB, PDHA1, PDHB, PDHX, PDIA3, PDIA4, PDIA5, PDIA6, PDIK1L, PDK1, PDK2, PDK3, PDK4, PDLIM5, PDLIM7, PDP1, PDP2, PDPK1,
PDPR, PDS5A, PDS5B, PDSS1, PDXDC1, PDXK, PDZD11, PDZD2, PDZD4, PDZD8, PDZD9, PDZRN3, PEA15, PEAK1, PEBP1, PEF1, PEG10, PEG3, PELI1, PELI3, PELP1, PEMT, PENK, PEPD, PER1,
PER2, PER3, PES1, PEX1, PEX10, PEX11B, PEX11G, PEX13, PEX14, PEX16, PEX19, PEX26, PEX3, PEX5, PEX5L, PFAS, PFDN1, PFDN2, PFDN4, PFDN5, PFDN6, PFKFB2, PFKFB3, PFKFB4, PFKL,
PFKM, PFKP, PFN1, PFN2, PGAM1, PGAM2, PGAM4, PGAP1, PGAP2, PGAP4, PGAP6, PGBD2, PGBD4, PGBD5, PGD, PGK1, PGLS, PGM1, PGM2, PGM2L1, PGM3, PGM5, PGPEP1, PGRMC1, PGRMC2,
PGS1, PHACTR1, PHACTR3, PHAX, PHB1, PHB2, PHC1, PHC2, PHC3, PHF1, PHF10, PHF11, PHF12, PHF13, PHF14, PHF19, PHF2, PHF20, PHF21A, PHF23, PHF24, PHF3, PHF6, PHF8, PHGDH,
PHIP, PHKA1, PHKB, PHKG1, PHKG2, PHLDA1, PHLDA2, PHLDA3, PHLDB1, PHLDB2, PHLPP1, PHLPP2, PHPT1, PHRF1, PHTF2, PHYH, PHYHD1, PHYHIP, PHYKPL, PI4KA, PI4KB, PIANP, PIAS1, PIAS2, PIAS4,
PICALM, PICK1, PID1, PIDD1, PIEZO2, PIGA, PIGC, PIGF, PIGG, PIGH, PIGK, PIGO, PIGP, PIGQ, PIGS, PIGT, PIGU, PIGV, PIGW, PIGX, PIGZ, PIH1D1, PIK3C2A, PIK3C2B, PIK3C3,
PIK3CA, PIK3CB, PIK3CD-AS1, PIK3IP1, PIK3R1, PIK3R2, PIK3R3, PIK3R4, PIKFYVE, PILRA, PILRB, PIM2, PIN1, PIN4, PINK1, PIP, PIP4K2A, PIP4K2B, PIP4K2C, PIP4P1, PIP4P2, PIP5K1A, PIP5K1B, PIP5K1C, PIPOX,
PISD, PITHD1, PITPNA, PITPNB, PITPNM1, PITPNM2, PITPNM3, PITRM1, PIWIL4, PJA1, PJA2, PJVK, PKD1, PKD2, PKDCC, PKHD1L1, PKIA, PKIG, PKM, PKMYT1, PKN1, PKN2, PKNOX1, PKNOX2, PKP2,
PKP4, PLA2G12A, PLA2G15, PLA2G2C, PLA2G4C, PLA2G6, PLAA, PLAAT3, PLAAT4, PLAGL2, PLAT, PLAUR, PLBD2, PLCB1, PLCD1, PLCD3, PLCG1, PLCH1, PLCL1, PLCL2, PLCXD1, PLD1, PLD2, PLD3, PLD4,
PLD5, PLD6, PLEC, PLEK2, PLEKHA1, PLEKHA2, PLEKHA3, PLEKHA5, PLEKHA6, PLEKHA7, PLEKHB1, PLEKHB2, PLEKHG3, PLEKHG5, PLEKHH1, PLEKHH2, PLEKHJ1, PLEKHM2, PLEKHM3, PLEKHO1, PLEKHO2, PLGLB1, PLIN1, PLIN3, PLK2,
PLLP, PLOD1, PLOD2, PLOD3, PLP1, PLPBP, PLPP1, PLPP3, PLPP5, PLPP7, PLPPR1, PLPPR2, PLPPR4, PLRG1, PLS3, PLSCR4, PLTP, PLXDC1, PLXDC2, PLXNA1, PLXNA2, PLXNA3, PLXNA4, PLXNB1, PLXNB3,
PLXNC1, PLXND1, PMEPA1, PML, PMM1, PMP2, PMP22, PMPCA, PMPCB, PMS1, PMVK, PNCK, PNISR, PNKD, PNKP, PNMA1, PNMA2, PNMA5, PNMA6A, PNMA8A, PNMA8B, PNMT, PNN, PNOC, PNPLA2,
PNPLA6, PNPLA8, PNPO, PNPT1, PNRC1, PNRC2, POC1B, PODXL, PODXL2, POFUT2, POFUT3, POFUT4, POGK, POGLUT1, POGZ, POLA1, POLB, POLD2, POLD4, POLDIP3, POLE3, POLE4, POLG, POLH, POLI,
POLK, POLM, POLR1A, POLR1C, POLR1D, POLR1E, POLR1G, POLR2A, POLR2B, POLR2C, POLR2E, POLR2F, POLR2G, POLR2H, POLR2I, POLR2J, POLR2K, POLR2L, POLR3A, POLR3B, POLR3C, POLR3D, POLR3E, POLR3F, POLR3G,
POLR3GL, POLR3H, POLR3K, POLRMT, POM121, POM121C, POMGNT1, POMGNT2, POMP, POMT1, POMT2, POMZP3, PON2, POP7, POPDC2, POPDC3, POR, PORCN, POTEF, POTEI, POU2F1, POU3F1, POU3F4, POU5F1, POU6F2,
PP2D1, PPA1, PPA2, PPAN-P2RY11, PPARD, PPARGC1A, PPARGC1B, PPCS, PPDPF, PPFIA1, PPFIA3, PPFIA4, PPFIBP1, PPHLN1, PPIA, PPIB, PPID, PPIE, PPIF, PPIG, PPIH, PPIL1, PPIL2, PPIL3, PPIL4,
PPIP5K1, PPIP5K2, PPL, PPM1A, PPM1B, PPM1D, PPM1E, PPM1F, PPM1G, PPM1H, PPM1J, PPM1K, PPM1L, PPM1M, PPME1, PPOX, PPP1CA, PPP1CB, PPP1CC, PPP1R10, PPP1R11, PPP1R12A, PPP1R12B, PPP1R12C, PPP1R13B,
PPP1R14A, PPP1R14B, PPP1R14D, PPP1R15A, PPP1R15B, PPP1R16A, PPP1R16B, PPP1R1A, PPP1R1B, PPP1R2, PPP1R21, PPP1R26, PPP1R35, PPP1R36, PPP1R37, PPP1R3A, PPP1R3B, PPP1R3C, PPP1R7, PPP1R8, PPP1R9A, PPP2CA, PPP2CB, PPP2R1A, PPP2R1B,
PPP2R2A, PPP2R2B, PPP2R2C, PPP2R2D, PPP2R3A, PPP2R5A, PPP2R5B, PPP2R5C, PPP2R5D, PPP2R5E, PPP3CA, PPP3CB, PPP3CC, PPP3R1, PPP3R2, PPP4C, PPP4R1, PPP4R2, PPP4R3A, PPP4R3B, PPP4R4, PPP5C, PPP6C, PPP6R1, PPP6R3,
PPRC1, PPT1, PPT2, PPTC7, PPWD1, PPY, PQBP1, PRADC1, PRAF2, PRAG1, PRAM1, PRAP1, PRC1, PRCC, PRCP, PRDM10, PRDM11, PRDM15, PRDM2, PRDM4, PRDM8, PRDX1, PRDX2, PRDX3, PRDX4,
PRDX5, PRDX6, PREB, PRELID1, PRELID3B, PREP, PREPL, PREX2, PRH1, PRICKLE1, PRICKLE2, PRICKLE4, PRKAA1, PRKAA2, PRKAB1, PRKAB2, PRKACA, PRKACB, PRKACG, PRKAG1, PRKAG2, PRKAR1A, PRKAR1B, PRKAR2A, PRKAR2B,
PRKCA, PRKCB, PRKCD, PRKCE, PRKCG, PRKCI, PRKCQ, PRKCSH, PRKCZ, PRKD3, PRKDC, PRKG1, PRKRA, PRKRIP1, PRKX, PRM2, PRMT1, PRMT2, PRMT5, PRMT6, PRMT9, PRNP, PROCA1, PRODH, PROK2,
PROSER2, PROSER3, PROX1, PRP4K, PRPF18, PRPF19, PRPF3, PRPF31, PRPF38A, PRPF38B, PRPF39, PRPF4, PRPF40B, PRPF6, PRPF8, PRPS1, PRPS2, PRPSAP1, PRPSAP2, PRR12, PRR13, PRR14, PRR14L, PRR18, PRR22,
PRR3, PRR30, PRR4, PRR7, PRRC1, PRRC2B, PRRC2C, PRRG1, PRRT2, PRRT3, PRRX2, PRSS23, PRSS3, PRSS48, PRSS54, PRSS8, PRTFDC1, PRTG, PRUNE1, PRUNE2, PRXL2B, PSAP, PSAT1, PSD, PSD2,
PSD3, PSEN1, PSEN2, PSENEN, PSG11, PSIP1, PSKH1, PSMA1, PSMA2, PSMA3, PSMA4, PSMA5, PSMA6, PSMA7, PSMB1, PSMB10, PSMB2, PSMB3, PSMB4, PSMB5, PSMB6, PSMB7, PSMC1, PSMC2, PSMC3,
PSMC3IP, PSMC4, PSMC5, PSMC6, PSMD1, PSMD10, PSMD11, PSMD12, PSMD13, PSMD14, PSMD2, PSMD3, PSMD4, PSMD5, PSMD6, PSMD7, PSMD8, PSMD9, PSME1, PSME2, PSME3, PSME3IP1, PSME4, PSMF1, PSMG1,
PSMG2, PSMG3, PSPC1, PSPH, PSRC1, PSTK, PTBP1, PTBP2, PTBP3, PTCD1, PTCD3, PTCH1, PTCHD3, PTDSS1, PTDSS2, PTEN, PTER, PTGDS, PTGER1, PTGES2, PTGES3, PTGES3L-AARSD1, PTGFRN, PTGIR, PTGR1,
PTGR2, PTGS1, PTGS2, PTH1R, PTK2, PTK2B, PTMA, PTMS, PTN, PTOV1, PTP4A1, PTP4A2, PTPA, PTPDC1, PTPMT1, PTPN1, PTPN11, PTPN12, PTPN13, PTPN14, PTPN18, PTPN23, PTPN3, PTPN4, PTPN5,
PTPN6, PTPN9, PTPRA, PTPRB, PTPRCAP, PTPRD, PTPRE, PTPRF, PTPRG, PTPRJ, PTPRK, PTPRM, PTPRN, PTPRN2, PTPRO, PTPRR, PTPRS, PTPRT, PTPRU, PTPRZ1, PTRH1, PTRH2, PTRHD1, PTS, PTTG1IP,
PUF60, PUM1, PUM2, PURA, PURB, PUS7, PUS7L, PUSL1, PVALB, PVR, PWP1, PWP2, PWWP2A, PXK, PXMP2, PXN, PXYLP1, PYCR1, PYGB, PYGM, PYGO1, PYM1, PYROXD1, PYURF, Q8NAT4,
Q9H388, Q9H3B6, Q9H3C3, Q9HAZ8, Q9UHT0, QARS, QDPR, QKI, QNG1, QPCTL, QPRT, QRICH1, QRSL1, QSER1, QSOX1, QSOX2, QTMAN, QTRT1, R3HCC1, R3HDM1, R3HDM2, R3HDM4, RAB10, RAB11A, RAB11B,
RAB11FIP2, RAB11FIP5, RAB13, RAB14, RAB15, RAB18, RAB19, RAB1A, RAB1B, RAB21, RAB22A, RAB23, RAB26, RAB27B, RAB2A, RAB2B, RAB30, RAB31, RAB33A, RAB33B, RAB34, RAB35, RAB39B, RAB3A, RAB3D,
RAB3GAP1, RAB3GAP2, RAB3IL1, RAB3IP, RAB40B, RAB40C, RAB4A, RAB4BP, RAB5A, RAB5B, RAB5C, RAB6A, RAB6B, RAB6C, RAB7A, RAB8A, RAB9A, RAB9B, RABAC1, RABEP1, RABEP2, RABEPK, RABGAP1, RABGAP1L, RABGGTA,
RABGGTB, RABL2A, RABL3, RABL6, RAC1, RACK1, RAD1, RAD17, RAD21, RAD23A, RAD23B, RAD50, RAD51C, RAD51D, RAD52, RAD54L2, RAD9A, RAE1, RAF1, RAI1, RALB, RALBP1, RALGAPA1, RALGAPB, RALGDS,
RALGPS1, RALGPS2, RALY, RALYL, RAMP1, RAMP2, RAN, RANBP1, RANBP10, RANBP2, RANBP3, RANBP3L, RANBP6, RANBP9, RANGAP1, RANGRF, RAP1A, RAP1B, RAP1GAP, RAP1GAP2, RAP1GDS1, RAP2A, RAP2B, RAP2C, RAPGEF2,
RAPGEF3, RAPGEF5, RAPGEFL1, RAPH1, RARRES2, RARS1, RARS2, RASA1, RASA2, RASA3, RASAL1, RASAL2, RASAL3, RASD1, RASD2, RASEF, RASGEF1A, RASGEF1B, RASGEF1C, RASGRF1, RASGRF2, RASGRP1, RASGRP2, RASGRP3, RASL10A,
RASL10B, RASL12, RASSF1, RASSF2, RASSF3, RASSF4, RASSF5, RASSF8, RAVER2, RB1, RB1CC1, RBAK, RBBP4, RBBP5, RBBP6, RBBP7, RBBP8, RBBP8NL, RBBP9, RBCK1, RBFA, RBFOX1, RBFOX2, RBIS, RBL2,
RBM10, RBM12B, RBM12B-AS1, RBM14, RBM15, RBM15B, RBM17, RBM18, RBM22, RBM23, RBM24, RBM25, RBM26, RBM27, RBM28, RBM3, RBM39, RBM42, RBM48, RBM4B, RBM5, RBM6, RBM7, RBM8A, RBMS1,
RBMS2, RBMX, RBMX2, RBMXL1, RBMXL3, RBP1, RBP4, RBP5, RBP7, RBPJ, RBSN, RC3H1, RCAN1, RCAN2, RCAN3, RCBTB1, RCC1, RCC1L, RCC2, RCE1, RCHY1, RCN1, RCN2, RCOR2, RCOR3,
RCSD1, RDH11, RDH13, RDH14, RDX, REC114, REC8, RECK, RECQL5, REEP1, REEP2, REEP3, REEP5, REEP6, REG3G, REL, RELA, RELCH, RELL1, RELL2, RELN, REM1, REM2, REPIN1, REPS1,
REPS2, RER1, RERE, RERG, RETREG1, RETREG2, RETREG3, RETSAT, REV1, REV3L, REX1BD, REXO1, REXO2, REXO4, RFC1, RFC2, RFC5, RFFL, RFK, RFNG, RFPL1, RFPL2, RFPL3, RFT1, RFTN1,
RFTN2, RFX1, RFX3, RFX4, RFX5, RFX7, RFXANK, RGCC, RGL1, RGL4, RGMA, RGMB, RGPD8, RGS11, RGS12, RGS14, RGS18, RGS2, RGS20, RGS22, RGS4, RGS5, RGS6, RGS7, RHAG,
RHBDD1, RHBDD2, RHBDD3, RHBDL1, RHBDL2, RHBDL3, RHCE, RHD, RHEB, RHNO1, RHOA, RHOB, RHOBTB2, RHOBTB3, RHOC, RHOF, RHOG, RHOQ, RHOT1, RHOT2, RHOU, RHPN1, RIBC1, RIC3, RIC8A,
RIC8B, RICTOR, RIDA, RIF1, RIGI, RIMBP2, RIMKLA, RIMKLB, RIMS1, RIMS2, RIMS3, RIMS4, RIN2, RING1, RINT1, RIOK1, RIOK3, RIPK1, RIPOR1, RIPOR2, RIPOR3, RIT1, RITA1, RLF, RLIG1,
RLIM, RMC1, RMDN1, RMDN3, RMI2, RMND5A, RMP64, RNASE1, RNASE6, RNASEH1, RNASEH2B, RNASEH2C, RNASEK-C17orf49, RNASEL, RND2, RNF10, RNF103, RNF11, RNF111, RNF112, RNF114, RNF115, RNF121, RNF122, RNF123,
RNF126, RNF13, RNF130, RNF135, RNF138, RNF139, RNF14, RNF141, RNF144A, RNF145, RNF146, RNF149, RNF157, RNF166, RNF167, RNF168, RNF169, RNF170, RNF175, RNF180, RNF181, RNF182, RNF187, RNF19A, RNF19B,
RNF20, RNF214, RNF220, RNF24, RNF25, RNF26, RNF31, RNF34, RNF38, RNF4, RNF40, RNF41, RNF44, RNF5, RNF6, RNF7, RNF8, RNFT2, RNGTT, RNH1, RNMT, RNPEP, RNPEPL1, RNPS1, RO60,
ROBO1, ROBO2, ROCK1, ROCK2, ROGDI, ROMO1, ROPN1, RORA, RORB, RPA1, RPA3, RPAIN, RPAP2, RPAP3, RPE, RPF1, RPF2, RPH3A, RPIA, RPL10, RPL10A, RPL11, RPL12, RPL13, RPL13A,
RPL14, RPL15, RPL17-C18orf32, RPL18, RPL18A, RPL19, RPL21, RPL22, RPL23, RPL23A, RPL24, RPL26, RPL26L1, RPL27, RPL27A, RPL28, RPL29, RPL30, RPL31, RPL32, RPL34, RPL35, RPL35A, RPL36, RPL36A,
RPL36AL, RPL37, RPL37A, RPL38, RPL39, RPL4, RPL41, RPL5, RPL6, RPL7, RPL8, RPL9, RPLP0, RPLP1, RPLP2, RPN1, RPN2, RPP21, RPP25, RPP25L, RPP30, RPP38-DT, RPRD1A, RPRD1B, RPRD2,
RPRM, RPS10, RPS11, RPS12, RPS13, RPS14, RPS15, RPS15A, RPS16, RPS17, RPS18, RPS19, RPS19BP1, RPS2, RPS20, RPS21, RPS23, RPS24, RPS25, RPS26, RPS27, RPS27A, RPS27L, RPS28, RPS29,
RPS3, RPS3A, RPS4X, RPS4Y1, RPS5, RPS6, RPS6KA1, RPS6KA2, RPS6KA3, RPS6KA4, RPS6KA5, RPS6KB1, RPS6KB2, RPS6KC1, RPS6KL1, RPS7, RPS8, RPS9, RPSA, RPTOR, RPUSD3, RPUSD4, RRAGA, RRAGC, RRAGD,
RRBP1, RRM1, RRM2B, RRN3, RRP1, RRP12, RRP36, RRP8, RRP9, RRS1, RSAD1, RSBN1, RSBN1L, RSF1, RSL1D1, RSL24D1, RSPH1, RSPH10B, RSPH10B2, RSPH3, RSPH4A, RSPH6A, RSPO2, RSPRY1, RSRC1,
RSRC2, RSRP1, RSU1, RTBDN, RTCA, RTCB, RTEL1-TNFRSF6B, RTF1, RTF2, RTKN, RTL6, RTL8C, RTN1, RTN2, RTN3, RTN4, RTN4RL1, RTN4RL2, RTRAF, RUBCN, RUFY1, RUFY3, RUNDC1, RUNDC3A, RUNDC3B,
RUNX1T1, RUSC1, RUSC2, RUSF1, RUVBL1, RUVBL2, RWDD1, RWDD2A, RWDD2B, RWDD4, RXRA, RXRB, RYBP, RYK, RYR1, RYR2, RYR3, S100A1, S100A10, S100A11, S100A13, S100A5, S100A6, S100B, S1PR1,
S1PR5, SAA1, SACK1A, SACK1B, SACK1H, SACM1L, SACS, SAE1, SAFB, SAFB2, SALL1, SALL2, SALL4, SAMD1, SAMD10, SAMD11, SAMD12, SAMD14, SAMD4B, SAMD8, SAMD9, SAMHD1, SAMM50, SAMTOR, SANBR,
SAP130, SAP18, SAP30, SAP30BP, SAP30L, SAPCD2, SAR1A, SAR1B, SARAF, SARM1, SARNP, SARS1, SARS2, SART1, SART3, SASH1, SAT1, SAT2, SATB1, SATB2, SATL1, SAV1, SBDS, SBF1, SBF2,
SBNO1, SBNO2, SC5D, SCAF1, SCAF11, SCAF8, SCAI, SCAMP2, SCAMP3, SCAMP5, SCAND1, SCAND3, SCAP, SCAPER, SCARA3, SCARB1, SCARB2, SCCPDH, SCD, SCD5, SCFD1, SCG2, SCG3, SCG5, SCGB1C1,
SCGB3A1, SCLT1, SCMH1, SCN10A, SCN1A, SCN1B, SCN2A, SCN2B, SCN3A, SCN3B, SCN4A, SCN4B, SCN8A, SCN9A, SCNM1, SCNN1A, SCO1, SCO2, SCOC, SCP2, SCPEP1, SCRG1, SCRN1, SCRN3, SCYL1,
SCYL2, SCYL3, SDAD1, SDC2, SDC3, SDC4, SDCBP, SDCBP2, SDCCAG8, SDE2, SDF2, SDF4, SDHA, SDHAF1, SDHAF2, SDHAF4, SDHB, SDHC, SDHD, SDK1, SDR39U1, SDR42E2, SDS, SEC11A, SEC11C,
SEC13, SEC14L1, SEC14L2, SEC14L5, SEC16A, SEC16B, SEC22C, SEC23A, SEC23B, SEC23IP, SEC24A, SEC24B, SEC24C, SEC31A, SEC31B, SEC61B, SEC61G, SEC62, SEC63, SECISBP2L, SEH1L, SEL1L, SELENBP1, SELENOF, SELENOI,
SELENOK, SELENOM, SELENON, SELENOO, SELENOT, SELENOW, SELPLG, SEMA3C, SEMA3F, SEMA3G, SEMA4A, SEMA4B, SEMA4C, SEMA4D, SEMA4F, SEMA5A, SEMA5B, SEMA6A, SEMA6B, SEMA6D, SEMA7A, SENP3, SEPHS1, SEPHS2, SEPTIN1,
SEPTIN10, SEPTIN11, SEPTIN2, SEPTIN3, SEPTIN4, SEPTIN5, SEPTIN7, SEPTIN8, SEPTIN9, SERAC1, SERBP1, SERF1A, SERF1B, SERF2, SERGEF, SERHL2, SERINC1, SERINC3, SERINC5, SERP1, SERP2, SERPINB1, SERPINB12, SERPINB6, SERPINB9,
SERPIND1, SERPINE2, SERPINF1, SERPING1, SERPINI1, SERTAD1, SERTAD4, SERTM1, SESN1, SESN3, SESTD1, SET, SETBP1, SETD1A, SETD1B, SETD3, SETD4, SETD5, SETD6, SETD9, SETDB1, SETMAR, SETX, SEZ6, SEZ6L

Gene list: Occipital_lobe
